# Pseudohypoaldosteronism, Type II

Organism: Homo sapiens
Source: DisGeNET, curated associations
Class: Disease or Syndrome

Associated genes (10):
- KLHL3 (kelch like family member 3): score 0.50; CTD; 1 papers
- WNK1 (WNK lysine deficient protein kinase 1): score 0.40; CTD; 1 papers
- WNK4 (WNK lysine deficient protein kinase 4): score 0.40; CTD; 1 papers
- NR3C2 (nuclear receptor subfamily 3 group C member 2): score 0.31; CTD; 0 papers
- GNAS (GNAS complex locus): score 0.30; CTD; 0 papers
- SCNN1A (sodium channel epithelial 1 subunit alpha): score 0.30; CTD; 1 papers
- SCNN1B (sodium channel epithelial 1 subunit beta): score 0.30; CTD; 0 papers
- SCNN1G (sodium channel epithelial 1 subunit gamma): score 0.30; CTD; 1 papers
- STX16 (syntaxin 16): score 0.30; CTD; 0 papers
- GNAS-AS1 (GNAS antisense RNA 1): score 0.30; CTD; 0 papers

UMLS: C1449844
